GO term: ADP-ribosylserine-[protein] hydrolase activity
Species: Homo sapiens
Database: Gene Ontology annotations
Description: Catalysis of the reaction: O-(ADP-D-ribosyl)-L-seryl-[protein] + H2O = ADP-D-ribose + L-seryl-[protein].
Identifier: GO:0140292
Synonyms: ADP-ribosylserine hydrolase activity
Parent terms: is a hydrolase activity, hydrolyzing N-glycosyl compounds; is a catalytic activity, acting on a protein
Aspect: molecular function
Evidence codes: IBA biological aspect of ancestor; IDA direct assay; IEA electronic annotation

Genes annotated directly (1):
- ADPRS (ADP-ribosylserine hydrolase): enables, IDA PMID:28650317; IDA PMID:29234005; IDA PMID:33186521; IDA PMID:34625544; 3 more
